Organism: Homo sapiens
Source: miEAA, miRTarBase mature

microRNAs (8):
hsa-miR-32-5p hsa-miR-4789-3p hsa-miR-92a-3p hsa-miR-3941 hsa-miR-92b-3p hsa-miR-8485 hsa-miR-603 hsa-miR-4643

microRNA set: SPOCK2
